# ZNF700 (zinc finger protein 700)

Organism: Homo sapiens
Source: ChEA3 tissue library, prostate
Content: genes co-expressed with the factor in samples of this tissue

Co-expressed genes (299):
OXR1, THOC1, RBM39, PRPF39, UBR5, TMEM87A, PHF3, VPS13B, UBE3AP2, NFYAP1, NSMCE2, FMR1NB, OR52E4, AP004289.1, KB-1396H2.2, ZNF266, POLR2K, WASHC5, COX6C, QRSL1P1, OR52Q1P, OFD1, OR8B8, ZFAND1, CT45A5,
MSL3, OR52E7P, PAXBP1, SPICE1, CT45A6, TASP1, STS, CFAP69, RNF19A, OR52E5, CEP95, OR8B3, NPFFR2, RBM26, ARHGAP18, TCERG1, OR8D2, OR11J5P, ZNF43, PNMA5, BST2, SLC10A5, MAPK9, ZNF443, ZNF254,
OR8D1, ZNF782, ARHGAP28, RFX6, RP11-32A1.2, WRN, HIBCH, BTBD3, CLEC7A, LIMS1, SPATA31C2, USP24P1, ZNF680, SPINK5, TMEM65, HDAC8, ARGLU1, ZNF559, CNOT2, RP11-255H23.2, OR8B4, OR8B12, SETD4, PEX1, FAM13A,
RAPGEF6, AP004289.2, NHLRC3, SYCP2, FAM76B, RB1CC1, ZNF182, AC026348.1, SPIN3, MAP4K3, ZFP62, RP11-345K9.3, HNRNPH1, ZNF726, IMPA1, ZNF227, ZNF558, TMEM207, HERC2P9, ZNF136, CCDC14, TMEM161B, MTREX, DNAH8, PHF2P2,
CDH10, SYAP1, ZNF226, CRBN, RANBP2, AC018442.1, CEP290, ZNF112, ZDHHC21, ZNF433, PARP9, ZNF780B, RP11-382A20.1, SKIC3, BIVM, GOLGB1, CEP192, RBM20, RP11-231N9.1, PPEF1, FERRY3, CTPS2, TDRD3, ZNF449, OR56A1,
RIDA, UBR3, ZNF224, CPLANE1, ZNF880, TRPM7, OR52T1P, ZNF440, ZNF441, EIF2AK3, ANKRD28, TOP2B, BRWD1, ATP8B5P, OR52N4, RAB11A, RIGI, MRE11, CCSER1, RNF139, RPL30, MTATP6P31, PARP14, LRP12, RANBP17,
NET1, OGT, ABCA5, SLX4IP, CCDC138, OR52E8, PGGT1B, TUT7, LNPEP, TSBP1, DUTP2, TTC21B, ZNF251, ACSM1, ZNF559-ZNF177, FGFR1OP2, ATP2B3, RBAK, CEP83, TBC1D32, TPD52, RGS22, MBNL2, CREBZF, USP9X,
SRSF6, RPS6KB1, KDM3A, ZNF799, BIN2P2, HACE1, ASTN1, ZMYM2, ZNF148, DENND4A, PPP4R3B, SP3, OR56A4, MBTD1, CASD1, ZNF248, ZNF107, USP15, CFAP44, CLK4, PLCB1, UGGT2, USP3, OR8B10P, ZNF708,
OR52B5P, OR8C1P, MSANTD2, RIMBP3B, GABPB1, CCDC191, TERF1, ANKZF1, ZNF253, REV1, TTC17, NDUFS1, ZNF160, RPL7P23, TATDN1, ZNF514, DPP8, UGT1A10, RBM5, NAPB, GPBP1, TRGC2, ATG2B, RP11-198M15.1, NDUFAF5,
TRIM52, ZNF704, RP1-272E8.2, PRP4K, OR52N2, CCNT2, SPAG1, SF3B1, AZIN1, ZNF525, ZNF480, SRSF5, RGPD2, CPSF6, RMP64, NDUFA10, PIKFYVE, AP004290.1, ARMCX5, ARHGEF38, XPA, OR52N1, ZNF189, IFT57, DENND6A,
DEFB125, THUMPD1, DNAJC10, MTERF2, DDX53, THUMPD2, FNTA, ATG12, ANKRD36B, CTD-2114J12.1, VPS54, SUPT20H, ACSM3, ANKRD46, TM9SF2, SPIDR, RP11-159D12.5, PDHA1, YTHDC2, RP13-104F24.1, MEGF11, PHF20L1, SLITRK2, ZBTB1, ZNF181,
ZNF706, NCOA2, FSTL1, LSM8, CDK17, TAF1, HCFC2, NIPSNAP3B, ODR4, OR56A5, DNAJC3, FBXO3, CAPN7, MLLT10, ZNF808, RP11-337C18.4, VPS13C, SPEF2, ARFGAP3, CDK5RAP3, ZNF738, BCLAF3, ZNF717, ZNF682
